Organism: Homo sapiens
Source: Human Protein Atlas

Genes (154):
- SHLD3: (potential, p 1.45e-4)
- CDK2: (potential, p 8.81e-5)
- NCBP3: (potential, p 6.55e-4)
- SRSF4 (serine and arginine rich splicing factor 4): (potential, p 2.75e-4)
- ZNF506: (potential, p 5.38e-4)
- MTRFR: (potential, p 3.35e-5)
- CIAO2A (cytosolic iron-sulfur assembly component 2A): (potential, p 9.25e-4)
- ZNF497: (potential, p 4.52e-4)
- GAN: (potential, p 5.10e-4)
- DUSP7: (potential, p 8.81e-6)
- SLBP: (potential, p 5.75e-4)
- WHAMM: (potential, p 4.53e-4)
- TCOF1: (potential, p 4.85e-4)
- PPM1D: (potential, p 2.20e-4)
- MDM4: (potential, p 9.33e-4)
- CHTOP: (potential, p 9.05e-4)
- TIMM17A: (potential, p 6.67e-4)
- DOT1L (DOT1 like histone lysine methyltransferase): (potential, p 6.69e-4)
- TEX30 (testis expressed 30): (potential, p 1.09e-4)
- ZNF736: (potential, p 4.72e-4)
- MPHOSPH6: (potential, p 6.41e-4)
- RCL1: (potential, p 6.88e-4)
- GPRASP3: (potential, p 5.25e-4)
- CCAR1: (potential, p 3.86e-4)
- DPP4: (potential, p 9.06e-4)
- RAE1: (potential, p 7.51e-4)
- NOCT: (potential, p 6.25e-4)
- GTPBP3: (potential, p 4.51e-4)
- HELLS: (potential, p 6.42e-5)
- ZNF197: (potential, p 7.82e-4)
- TGDS: (potential, p 6.32e-5)
- SAFB2: (potential, p 7.31e-4)
- GC: (potential, p 9.90e-4)
- RCC1: (potential, p 5.13e-4)
- PIGL (phosphatidylinositol glycan anchor biosynthesis class L): (potential, p 1.97e-4)
- SENP2: (potential, p 5.62e-4)
- MAPK8IP2: (potential, p 6.81e-4)
- ZNF440: (potential, p 8.20e-5)
- HDAC10: (potential, p 2.28e-4)
- SNAPC3: (potential, p 7.50e-4)
- BMP8B: (potential, p 2.20e-5)
- FBRSL1: (potential, p 1.04e-4)
- ZNF121: (potential, p 5.37e-4)
- MEX3B: (potential, p 9.18e-4)
- PCDHA4: (potential, p 3.33e-5)
- PFAS: (potential, p 3.73e-4)
- AUNIP (aurora kinase A and ninein interacting protein): (potential, p 5.64e-4)
- TRIM65: (potential, p 1.95e-4)
- ZBTB45: (potential, p 2.76e-4)
- CXXC1: (potential, p 2.29e-4)
- CEP70: (potential, p 7.80e-4)
- TIMM8A: (potential, p 2.37e-4)
- TRMT61A: (potential, p 1.42e-4)
- C3orf38 (chromosome 3 open reading frame 38): (potential, p 9.04e-4)
- BCAS2: (potential, p 6.58e-4)
- NCBP1: (potential, p 1.21e-5)
- EPB41L4A: (potential, p 3.10e-4)
- INPPL1: (potential, p 9.11e-4)
- TRA2B: (potential, p 5.62e-6)
- NUP35: (potential, p 2.30e-4)
- ZNF512B: (potential, p 7.63e-4)
- AGK: (potential, p 2.23e-4)
- TDP2: (potential, p 5.04e-4)
- RRP9: (potential, p 2.15e-4)
- REXO4: (potential, p 3.17e-4)
- RUSC1: (potential, p 6.18e-4)
- EXOG: (potential, p 8.05e-4)
- SENP5: (potential, p 6.41e-4)
- CCDC85C (coiled-coil domain containing 85C): (potential, p 7.22e-4)
- NOP16: (potential, p 3.95e-4)
- VGF: (potential, p 4.45e-6)
- SYNJ1: (potential, p 2.45e-4)
- ZNF419: (potential, p 7.86e-4)
- SEC14L1: (potential, p 4.26e-4)
- NOAZFP: (potential, p 3.92e-5)
- PUM3: (potential, p 6.35e-4)
- MMD: (potential, p 8.27e-5)
- ANKRD36C: (potential, p 1.13e-4)
- TP53INP2: (potential, p 8.69e-4)
- ZNF587B (zinc finger protein 587B): (potential, p 6.50e-4)
- WDR53: (potential, p 4.86e-5)
- TRIAP1 (TP53 regulated inhibitor of apoptosis 1): (potential, p 3.25e-4)
- TJAP1: (potential, p 5.72e-4)
- FANCA: (potential, p 5.39e-4)
- LMNB2: (potential, p 2.08e-4)
- NCBP2: (potential, p 4.06e-4)
- MTG2: (potential, p 4.86e-4)
- ZNF337: (potential, p 7.88e-4)
- POLG2: (potential, p 2.13e-4)
- PSMD12: (potential, p 2.07e-4)
- ENDOV: (potential, p 4.46e-4)
- INTS6L: (potential, p 1.01e-4)
- EMD: (potential, p 6.06e-4)
- PGCKA1: (potential, p 6.30e-4)
- MYBBP1A: (potential, p 8.50e-4)
- HPRT1: (potential, p 5.84e-4)
- PLCXD1: (potential, p 1.69e-4)
- YJU2B: (potential, p 1.25e-4)
- FBXO45: (potential, p 3.73e-4)
- RAPGEFL1: (potential, p 4.42e-5)
- ATAD2B: (potential, p 7.92e-4)
- FXR1: (potential, p 3.49e-4)
- SPAG16: (potential, p 3.51e-4)
- PNN: (potential, p 2.27e-4)
- GPI (glucose-6-phosphate isomerase): (potential, p 7.65e-4)
- EIF2S2: (potential, p 8.35e-4)
- ENTR1: (potential, p 9.58e-4)
- ABCC5: (potential, p 5.57e-4)
- PABPC1L: (potential, p 9.16e-4)
- MTHFSD: (potential, p 2.80e-4)
- SPNS1: (potential, p 8.70e-4)
- GAS2: (potential, p 3.67e-4)
- ARL10: (potential, p 7.05e-5)
- ENSG00000283765: (potential, p 4.89e-4)
- ZNF621: (potential, p 7.33e-4)
- GRB2: (potential, p 5.98e-4)
- CCNL2: (potential, p 5.44e-4)
- DDX55: (potential, p 4.49e-4)
- ARHGDIA: (potential, p 7.40e-4)
- BRPF1: (potential, p 3.60e-4)
- MKNK2: (potential, p 3.79e-4)
- ZNF773: (potential, p 9.76e-5)
- OTUD6B: (potential, p 3.68e-4)
- PNRC2 (proline rich nuclear receptor coactivator 2): (potential, p 2.63e-4)
- HSPE1: (potential, p 7.34e-4)
- DVL3: (potential, p 7.04e-5)
- SLAIN1: (potential, p 7.77e-4)
- RAD18: (potential, p 7.99e-4)
- DND1: (potential, p 3.60e-4)
- ZBTB43: (potential, p 4.02e-4)
- LLGL2: (potential, p 9.62e-4)
- U2AF2: (potential, p 5.56e-4)
- SNIP1: (potential, p 5.97e-4)
- KCNC3: (potential, p 3.45e-4)
- WDR27: (potential, p 1.58e-5)
- FARSA: (potential, p 4.35e-4)
- BMP2: (potential, p 9.36e-4)
- VCF1: (potential, p 9.90e-4)
- HNRNPAB: (potential, p 2.78e-4)
- MID1IP1: (potential, p 2.49e-4)
- HILPDA: (potential, p 1.30e-4)
- ZC3H15: (potential, p 2.32e-4)
- TAF11: (potential, p 3.76e-4)
- MAP6D1: (potential, p 1.10e-4)
- ACP1: (potential, p 3.22e-4)
- FBXL16 (F-box and leucine rich repeat protein 16): (potential, p 6.82e-4)
- MARS2: (potential, p 9.44e-4)
- SMC4: (potential, p 1.52e-4)
- DKC1: (potential, p 8.96e-4)
- ZNF503 (zinc finger protein 503): (potential, p 1.82e-4)
- FAM184B: (potential, p 6.60e-4)
- PBLD: (potential, p 3.85e-4)
- MRPL16: (potential, p 5.72e-5)
- SLC7A6OS: (potential, p 1.82e-4)

Gene class: Unfavorable prognostic genes in Prostate Adenocarcinoma (TCGA)
